Organism: Candidozyma auris
Source: Gene Ontology annotations
Aspect: cellular component
Evidence codes: IEA electronic annotation

Genes annotated directly (3):
- B9J08_003494: part of, IEA
- B9J08_004807: part of, IEA
- CJI97_004651: part of, IEA

Further genes annotated to more specific terms (1):
B9J08_003474

GO term: ribonuclease P complex
A ribonucleoprotein complex that catalyzes cleavage of the leader sequence of precursor tRNAs (pre-tRNAs), generating the mature 5' end of tRNAs.
Identifier: GO:0030677
Synonyms: RNase P complex
Parent terms: is a endoribonuclease complex; is a ribonucleoprotein complex
Child terms with annotated genes: multimeric ribonuclease P complex (1)
